# WAY-383995

Organism: Homo sapiens
Source: Probes & Drugs

Targets (4):
- KMT2A (lysine methyltransferase 2A): biochemical pActivity 4.15
- MEN1 (menin 1): biochemical pActivity 4.5
- RAB9A (RAB9A, member RAS oncogene family): biochemical pActivity 5.5
- SKA: biochemical pActivity 4.97
